Organism: Homo sapiens
Source: miEAA, miRPathDB GO Biological process mature

microRNAs (11):
hsa-miR-149-5p, hsa-miR-186-5p, hsa-miR-221-3p, hsa-miR-331-3p, hsa-miR-4747-3p, hsa-miR-572, hsa-miR-615-3p, hsa-miR-625-3p, hsa-miR-668-3p, hsa-miR-708-5p, hsa-miR-92a-3p

microRNA set: regulation of telomere maintenance via telomere lengthening
